microRNA set: phosphatidylinositol-5-phosphate binding
Species: Homo sapiens
Database: miEAA, miRPathDB GO Molecular function mature

microRNAs (2):
hsa-miR-1276, hsa-miR-6732-5p
